# Plrg1 (pleiotropic regulator 1)

Organism: Mus musculus
Source: RegNetwork

Targets (13):
Sf3b3, Crnkl1, Cdc40, Prpf19, Foxp3, Sf3b1, Cdc5l, Nfe2, Bcas2, Prpf8, Sf3a3, Snw1, Rars1
